Organism: Mus musculus
Source: TISSUES (Jensen lab), knowledge channel; confidence from 1 to 5
Aspect: BrendaTissueOBO

Genes annotated directly: confidence 4, UniProtKB-RC (2903):
1600014C10Rik, 2310022B05Rik, 2700049A03Rik, 4833439L19Rik, 4931414P19Rik, 9530068E07Rik, AA986860, Aadac, Aadat, Aagab, Aarsd1, Aass, Aatf, Abca2, Abca3, Abca8a, Abca9, Abcb8, Abcc10, Abcc2, Abcc3, Abcc5, Abcd1, Abcd4, Abcg2,
Abhd16a, Abhd6, Abi2, Abi3, Abl2, Ablim2, Ablim3, Abr, Abraxas2, Acaa1b, Acacb, Acad10, Acad11, Acadl, Acbd5, Ace, Ace2, Ackr3, Acmsd, Acnat1, Acnat2, Acot1, Acot11, Acot12, Acot2,
Acot3, Acot4, Acot7, Acot8, Acot9, Acox2, Acp5, Acsf3, Acsl5, Acsm1, Acsm2, Acsm3, Acsm5, Acss3, Actl6a, Actr10, Acvrl1, Acy1, Acy3, Adam17, Adam22, Adam9, Adck1, Adcy4, Adcy5,
Adcy6, Add2, Adgrf5, Adgrg1, Adgrl2, Adh5, Adhfe1, Adig, Adissp, Adm2, Adnp, Adprh, Adss1, Aebp2, Afap1l1, Aff4, Afg1l, Afg3l1, Afmid, Aftph, Agap1, Agap3, Agfg2, Agpat1, Agpat2,
Agt, Agtrap, Agxt2, Ahcy, Ahcyl, Ahcyl1, Aif1l, Aifm2, Aip, Aire, Ajuba, Ak4, Akirin1, Akirin2, Akr1b7, Akr1c13, Akr1c18, Akr1c21, Akr1e1, Alcam, Aldh1a3, Aldh1b1, Aldh8a1, Aldob, Aldoc,
Alg13, Alg14, Alg5, Alkbh5, Alkbh7, Amdhd2, Amigo1, Ammecr1l, Amn, Amot, Amotl1, Amotl2, Ampd3, Amt, Amy1, Anapc2, Anapc5, Ank3, Ankrd11, Ankrd13a, Ankrd13c, Ankrd33b, Anks3, Anks4b, Anks6,
Ano6, Antkmt, Antxr1, Ap1s3, Ap3m1, Ap3s2, Apbb2, Apc, Apcs, Apeh, Apoa2, Apoa5, Apom, App, Appbp2, Appl2, Aptx, Aqp11, Aqp2, Aqp3, Aqp4, Aqr, Araf, Arap3, Arfgap2,
Arfip2, Arg1, Arg2, Arhgap18, Arhgap21, Arhgap22, Arhgap24, Arhgap25, Arhgap26, Arhgap27, Arhgap28, Arhgap29, Arhgap30, Arhgap32, Arhgap42, Arhgap45, Arhgap5, Arhgap6, Arhgef10, Arhgef15, Arhgef16, Arhgef28, Arhgef38, Arhgef5, Arid1b,
Arid3a, Arid4b, Arih2, Ark2n, Arl10, Arl13b, Arl2bp, Arl5a, Arl8a, Arl8b, Armc8, Armh3, Arpc1a, Arpc1b, Arpc4, Arpc5l, Arpin, Arpp19, Arrb1, Arsb, Arxes1, Arxes2, Asap2, Asb9, Ascc2,
Ash1l, Ash2l, Aspa, Aspdh, Aspg, Aspscr1, Asrgl1, Asxl2, Atad1, Atf6b, Atg16l1, Atl1, Atp11a, Atp11c, Atp1a4, Atp23, Atp2a3, Atp2c1, Atp5mf, Atp5mj, Atp5pd, Atp6v0a4, Atp6v0c, Atp6v1b1, Atp6v1c2,
Atp6v1f, Atp6v1g3, Atp7a, Atp8a1, Atp9a, Atpaf1, Atpsckmt, Atxn1, Atxn1l, Atxn2l, Atxn3, Atxn7l3, AU040320, Aup1, Auts2, Avl9, Avpr1a, AW549877, Axin1, B3gat3, B4galt4, B4gat1, B9d1, Babam1, Bacc1,
Bach1, Bag1, Bag2, Baiap2, Baiap2l1, Baiap2l2, Bap1, Baz1a, Baz2a, Bbx, Bcar3, Bcas2, Bcat1, Bccip, Bckdk, Bcl10, Bcl6, Bcl7b, Bcl7c, Bcl9, Bclaf3, Bcor, Bcr, Bdh1, Bdh2,
Bgn, Bhlhe40, Bhmt, Bhmt1b, Bhmt2, Bicc1, Bicd2, Bid, Bloc1s1, Bloc1s2, Bloc1s3, Bltp1, Bltp2, Bmp2k, Bmpr2, Bnc2, Bnip1, Bola2, Bola3, Bop1, Borcs5, Bpnt2, Brd2, Brd3, Brd8,
Brf1, Brf2, Brox, Brpf1, Brwd1, Brwd3, Bsg, Bsnd, Btd, Bud13, Bzw2, C1galt1, C2, C2cd2, C2cd2l, C2cd5, C8g, C9, Ca12, Ca14, Ca15, Ca4, Ca5b, Caap1, Cab39l,
Cables1, Cacna2d1, Cactin, Cadm4, Cadps2, Calb1, Calcrl, Calml4, Camk2g, Camkk2, Camp, Camsap1, Camsap2, Camsap3, Capg, Capn5, Card10, Card19, Carmil1, Cars2, Cask, Casp7, Casp8, Casr, Casz1,
Cbarp, Cbfb, Cbl, Cbs, Cc2d1a, Ccar1, Ccdc102a, Ccdc167, Ccdc28b, Ccdc50, Ccdc51, Ccdc66, Ccdc85c, Ccdc86, Ccdc90b, Ccdc91, Ccdc97, Ccl28, Ccm2, Ccm2l, Ccnt2, Ccpg1, Ccser2, Cd109, Cd248,
Cd2bp2, Cd34, Cd38, Cd47, Cd63, Cd82, Cd9, Cda, Cdc123, Cdc16, Cdc26, Cdc42bpa, Cdc42bpg, Cdc42ep3, Cdc73, Cdh1, Cdh11, Cdh13, Cdh16, Cdh5, Cdh6, Cdhr2, Cdhr5, Cdipt, Cdk1,
Cdk10, Cdk16, Cdk18, Cdk4, Cdk5, Cdk5rap2, Cdkn1b, Cdkn2aip, Cdo1, Cdr2, Cdr2l, Cds1, Cdyl, Cebpz, Celsr1, Celsr2, Cemip2, Cenpu, Cenpv, Cep120, Cep131, Cep162, Cep170, Cep350, Cep41,
Cep43, Cep68, Cers3, Ces1f, Ces2c, Cetn2, Cfap20, Cfap97, Cfd, Cggbp1, Cgn, Cgref1, Chchd1, Chchd7, Chdh, Chga, Chgb, Chia1, Chil3, Chkb, Chpt1, Ciao2a, Ciao3, Cib1, Cilk1,
Cirsr, Cisd1, Ckb, Ckm, Ckmt1, Ckmt2, Clasrp, Clcc1, Clcn5, Clcnkb, Cldn1, Cldn10, Cldn11, Cldn12, Cldn15, Cldn19, Cldn2, Cldn4, Cldn7, Cldn8, Cldnd1, Clec14a, Clec9a, Clic5, Clk1,
Clk3, Clk4, Clmn, Cln3, Clns1a, Clpb, Clrn3, Cltrn, Cmklr1, Cmtm4, Cmtm6, Cmtm7, Cnga1, Cnksr3, Cnn2, Cnnm3, Cnnm4, Cnot10, Cnot4, Cntln, Coa5, Cobl, Cog1, Cog4, Cog6,
Cog7, Col11a1, Col15a1, Col4a1, Col4a2, Col5a1, Col8a1, Colec12, Commd1, Commd10, Commd7, Commd9, Coq3, Coq4, Coq5, Coq6, Coq8b, Cox17, Cox7a1, Cox7c, Cpeb2, Cpeb3, Cpeb4, Cpm, Cpne2,
Cpne3, Cpox, Cpped1, Cpsf1, Cpsf2, Cpsf6, Cpsf7, Cpt1a, Cpt1b, Cptp, Cpxm2, Cradd, Crebbp, Creld2, Crip1, Crls1, Crnkl1, Crocc, Crot, Crtap, Crtc1, Crtc3, Cryab, Crybg3, Cryl1,
Crym, Cryzl1, Csad, Csk, Csnk1a1, Csnk1d, Cspp1, Csrp2, Csrp3, Cstf3, Ctbp2, Ctbs, Ctdp1, Ctdspl2, Cth, Ctnnal1, Ctsc, Ctsd, Ctsf, Ctsh, Ctss, Cttnbp2, Cttnbp2nl, Cubn, Cuedc1,
Cux1, Cwc22, Cwf19l1, Cxcl14, Cyba, Cybc1, Cyfip2, Cyld, Cyp20a1, Cyp27b1, Cyp2a5, Cyp2d26, Cyp2e1, Cyp2j5, Cyp4a14, Cyp4b1, Cyp4f18, Cyp51, Cyria, Cys1, Cystm1, D2hgdh, Daam1, Daam2, Dab2,
Dach1, Dact3, Dao, Dapk1, Dars2, Daxx, Dazap2, Dbndd2, Dbr1, Dcaf5, Dcbld1, Dchs1, Dcp1b, Dctn5, Dctn6, Dctpp1, Dcun1d2, Dcun1d5, Ddah1, Ddc, Ddo, Ddrgk1, Ddx24, Ddx27, Ddx39a,
Ddx3x, Ddx3y, Ddx46, Ddx51, Ddx55, Ddx59, Deaf1, Decr2, Degs1, Dennd10, Dennd1a, Dennd1b, Dennd2a, Dennd2b, Dennd5a, Dennd6a, Depdc5, Deptor, Dera, Dgkg, Dglucy, Dhcr24, Dhfr, Dhrs13, Dhrs3,
Dhrsx, Dhtkd1, Dhx32, Dicer1, Dip2a, Dixdc1, Dlc1, Dlg3, Dlg5, Dlgap4, Dmac2, Dmac2l, Dmgdh, Dmtn, Dnaaf5, Dnaja3, Dnajb1, Dnajb11, Dnajb12, Dnajb6, Dnajc1, Dnajc10, Dnajc12, Dnajc19, Dnajc2,
Dnajc30, Dnajc6, Dnajc9, Dnase1, Dnlz, Dnm1, Dnm3, Dnmbp, Dnmt3a, Dnph1, Dnttip2, Dock10, Dock4, Dock5, Dock8, Dohh, Dolpp1, Dop1b, Dpcd, Dpep1, Dph1, Dph2, Dph6, Dpm1, Dpm3,
Dpyd, Drap1, Drg1, Dtd2, Dtnbp1, Dtymk, Dusp10, Dusp22, Dusp23, Dync2h1, Dync2i2, Dynll1, Dynll2, Dynlrb1, Dzip1l, E2f4, Eaf1, Ears2, Ebp, Ecd, Ece1, Eci3, Ecscr, Ecsit, Edn1,
Edrf1, Eef1akmt2, Eef2, Eef2k, Eefsec, Eeig1, Efemp1, Efnb1, Egfl6, Ehbp1, Ehbp1l1, Ehhadh, Ehmt2, Eif1ad, Eif1b, Eif2a, Eif2b1, Eif2b2, Eif2d, Eif3l, Eif4e, Eif4e2, Eif4enif1, Eif4g3, Eipr1,
Elf2, Ell2, Elmo3, Elmod2, Eloa, Elovl1, Elovl2, Elp2, Emb, Emc9, Emcn, Emg1, Eml1, Eml3, Emsy, Emx2, Enah, Endod1, Endog, Eng, Engase, Eno3, Enoph1, Enpep, Enpp1,
Enpp3, Enpp4, Enpp5, Enpp6, Entpd5, Entr1, Eny2, Ep400, Epb41l5, Epb42, Epcam, Epg5, Epha2, Ephb1, Ephb2, Ephb4, Ephx1, Epn3, Eps15l1, Eps8, Eps8l1, Eps8l2, Erbb4, Erf, Erg,
Ergic3, Erh, Erhrt-ps, Erlin1, Ero1a, Errfi1, Esrra, Esrrg, Ess2, Etnk1, Ets1, Ets2, Etv6, Eva1b, Evc, Evi2, Evi2b, Exoc3, Exoc5, Exoc6b, Exoc7, Exosc1, Exosc2, Exosc4, Exosc5,
Exosc6, Exosc8, Extl3, Ezh2, F5, Faah, Fabp1, Fabp7, Fam110b, Fam110c, Fam149b, Fam151a, Fam171a2, Fam234b, Fam241b, Fam3c, Fam53a, Fam53b, Fam53c, Fam76b, Fam89b, Fam98b, Far1, Farp2, Fars2,
Fas, Fau, Fbl, Fbp1, Fbp2, Fbxl20, Fbxl4, Fbxo2, Fbxo21, Fbxo22, Fbxo38, Fbxo7, Fbxo9, Fbxw11, Fcgrt, Fchsd2, Fdps, Fdx1, Fdx2, Fen1, Ferry3, Fgd5, Fgf1, Fgfr1op2, Fggy,
Fhip1b, Fhit, Fhl2, Fhl3, Fhod3, Fip1l1, Fis1, Fitm2, Fkbp10, Fkbp5, Fkbp9, Flcn, Flvcr2, Fmn1, Fmnl1, Fmnl3, Fmo1, Fmo2, Fmo5, Fmr1, Fn1, Fn3k, Fn3krp, Fnbp1, Fnbp1l,
Fndc3a, Fndc3b, Fnip1, Focad, Folh1, Folr1, Foxc1, Foxc2, Foxj3, Foxk2, Foxo3, Foxred1, Fra10ac1, Fras1, Frem2, Frk, Frmd4b, Frmd6, Frmd8, Frrs1, Frs2, Frzb, Fstl3, Fuca2, Fus,
Fut8, Fxr1, Fxyd2, Fxyd4, Fyttd1, Fzd4, Fzd6, G6pc1, G6pc3, Gab2, Gabarapl2, Gabpb2, Gal3st1, Galc, Galk2, Galns, Galnt1, Galnt11, Galnt3, Gapdh, Gapvd1, Gas2, Gas7, Gatc, Gatd1,
Gatm, Gba1, Gba2, Gca, Gcat, Gcdh, Gcfc2, Gchfr, Gcnt1, Gde1, Get4, Gfer, Gga2, Ggact, Ggct, Ggt1, Ggt5, Ghitm, Ghr, Gipc2, Gk, Gkap1, Glb1, Glb1l, Glb1l2,
Gldc, Glis3, Glo1, Glrx2, Glyat, Glyctk, Gm21987, Gm45799, Gm48551, Gmds, Gmfg, Gmppa, Gmpr, Gmpr2, Gmps, Gna14, Gnai1, Gnao1, Gne, Gng5, Gnl1, Gnl3, Gnpat, Gnpda2, Gnpnat1,
Gns, Golga1, Golm2, Golph3, Gopc, Gorasp1, Gorasp2, Gosr1, Gosr2, Gpat3, Gpatch2, Gpbp1l1, Gpc4, Gpkow, Gpm6a, Gpr180, Gprc5b, Gprc5c, Gprin3, Gpsm1, Gpx1, Gpx3, Gpx6, Gramd1a, Gramd1b,
Gramd4, Grb14, Grb7, Grk5, Grk6, Grn, Grsf1, Grtp1, Gsta2, Gsta3, Gstm7, Gtf2b, Gtf2f2, Gtf2i, Gtf3c4, Guca2b, Gucy1a1, Gucy1b1, Guf1, Gusb, Gyg1, Gys1, Gys2, Gzf1, H2-Aa,
H2-Q10, H2bc1, Haao, Hacd2, Hacl1, Hadh, Hao2, Hars2, Hbb-bs, Hc, Hcls1, Hdac7, Hdhd2, Hdhd5, Heatr3, Heatr5b, Hectd3, Helq, Helz, Heph, Herc4, Hexa, Hexb, Hexim2, Hgd,
Hikeshi, Hipk3, Hmbox1, Hmg20a, Hmga2, Hmgcs2, Hmx2, Hnf1a, Hnf1b, Hnf4a, Hnrnpa3, Hnrnpdl, Hoga1, Homer3, Hook1, Hoxa10, Hoxb6, Hoxc6, Hoxd10, Hoxd9, Hp1bp3, Hpcal4, Hpd, Hpgd, Hpn,
Hps5, Hsbp1, Hsd11b2, Hsd17b11, Hsd17b7, Hsd17b8, Hsd3b2, Hspa1a, Hspa1b, Hspa1l, Hspa2, Hycc1, Hycc2, Hykk, Hypk, Iah1, Ibtk, Icam1, Id2, Idnk, Ier3, Ifitm2, Ifngr1, Ift122, Ift140,
Ift172, Ift20, Ift22, Ift25, Ift38, Ift46, Ift54, Iftap, Igf1r, Igf2bp2, Igfbp4, Igfbp5, Igfbp7, Igsf8, Ikbip, Ikbkb, Ikbkg, Ildr1, Ilf2, Ilf3, Impa2, Impact, Inf2, Ing5, Inmt,
Ino80b, Ino80c, Inpp5b, Inpp5e, Inpp5f, Ints1, Ints2, Ints7, Ints9, Ipcef1, Ipmk, Ipo11, Ipo8, Irag1, Ireb2, Irf2bp1, Irgm1, Irs1, Irs2, Irx1, Irx3, Isy1, Itch, Itfg1, Itga3,
Itga8, Itgb3, Itgb4, Itgb5, Itgb6, Itm2b, Itpkc, Itsn2, Ivns1abp, Iyd, Jade3, Jmjd1c, Jmy, Jph2, Jpt1, Jun, Junb, Kalrn, Kank4, Kansl1, Kansl3, Kap, Kat5, Kat6a, Kazn,
Kcnj10, Kcnj16, Kcnj8, Kcnn3, Kcnq1, Kctd1, Kctd15, Kctd8, Kdelr2, Kdf1, Kdm1b, Kdm2a, Kdm3b, Kdm5a, Kdm5c, Kdm6a, Kdr, Kdsr, Keg1, Khdrbs1, Khk, Kif12, Kif13a, Kif16b, Kif23,
Kif3a, Kif3b, Kirrel1, Kl, Klc1, Klc3, Klf12, Klf13, Klf2, Klf3, Klf4, Klhdc7a, Klk1, Klrg2, Kmo, Kmt2a, Kmt2b, Kmt2d, Kmt2e, Knop1, Kntc1, Kpna2, Kpna2rt, Kpna6, Kras,
Kremen1, Krr1, Krt18, Krt19, Krt20, Krt31, Krt7, Krt8, Krt82, Krtcap2, Ksr1, Kti12, L1cam, L3hypdh, Lactb, Lad1, Lama4, Lama5, Lamc3, Lamtor5, Lancl1, Lbh, Ldb3, Ldhd, Ldlrap1,
Lemd2, Lemd3, Lepr, Letmd1, Lgals3, Lgals3bp, Lias, Limd1, Lims1, Lims2, Lin7c, Lin9, Lipa, Llgl1, Llgl2, Lmbr1l, Lmbrd2, Lmnb1, Lmtk2, Lonp2, Lpcat3, Lpgat1, Lpin1, Lpin2, Lpin3,
Lpl, Lrch1, Lrch4, Lrmda, Lrp2, Lrp6, Lrrc1, Lrrc19, Lrrc40, Lrrc47, Lrrc52, Lrrc66, Lrrc8a, Lrrc8c, Lrrc8d, Lrrk2, Lsm1, Lsm3, Lsm4, Ltn1, Luc7l, Luc7l2, Luc7l3, Lurap1, Ly6a,
Ly6e, Ly96, Lyn, Lypla1, Lyplal1, Lyz2, Lztr1, Lzts2, Lzts3, Maco1, Macroh2a2, Madd, Mafk, Magi1, Magt1, Mak16, Maml1, Man1b1, Man2b1, Map3k11, Map3k13, Map3k15, Map3k2, Map3k21, Map3k4,
Map4k2, Map4k3, Map7, Mapk4, Mapk8, Marc2, Marcksl1, Marf1, Mars2, Marveld2, Mast2, Mast3, Mb, Mb21d2, Mbd3, Mboat2, Mboat7, Mccc1, Mcf2l, Mcm3, Mcm4, Mcm5, Mcoln1, Mcrip1, Mcrip2,
Mcrs1, Mcur1, Mdc1, Mdm2, Me3, Mea1, Meaf6, Mecom, Med11, Med12, Med13, Med13l, Med14, Med15, Med19, Med23, Med26, Med28, Med30, Mef2a, Mef2c, Mef2d, Mep1a, Mep1b, Mertk,
Mesd, Met, Metap1, Mettl1, Mettl13, Mettl15, Mettl16, Mex3d, Mfap3l, Mfap4, Mgat1, Mgat2, Mgme1, Mia2, Micu1, Mid1ip1, Mien1, Mims1, Mindy3, Mindy4, Mink1, Miox, Misp, Mitf, Mki67,
Mkrn2, Mllt10, Mlst8, Mlxip, Mlxipl, Mmaa, Mmab, Mme, Mmrn2, Mms19, Mob1b, Mob2, Mocs1, Mogat1, Mon1a, Morf4l1, Morf4l2, Mospd1, Mospd2, Mov10, Mpdz, Mphosph10, Mphosph8, Mpp1, Mpp2,
Mpp7, Mpv17l, Mpv17l2, Mras, Mrgbp, Mri1, Mrpl14, Mrpl15, Mrpl16, Mrpl19, Mrpl2, Mrpl20, Mrpl24, Mrpl3, Mrpl30, Mrpl32, Mrpl33, Mrpl44, Mrpl45, Mrpl47, Mrpl48, Mrpl49, Mrpl50, Mrpl51, Mrpl52,
Mrpl57, Mrpl9, Mrps11, Mrps14, Mrps15, Mrps16, Mrps24, Mrps28, Mrps33, Mrps5, Mrps6, Mrrf, Mrtfb, Msl1, Msl3, Msra, mt-Atp6, mt-Cytb, mt-Nd2, mt-Nd4, mt-Nd4l, Mta1, Mta3, Mtch1, Mtcl1,
Mthfr, Mtmr1, Mtmr12, Mtpn, Mtr, Mtrex, Mtss2, Mttp, Mturn, Muc20, Mul1, Mvd, Mycbp, Myh14, Myl3, Myo1b, Myo1d, Myo5a, Myo5b, Myo7a, Myo7b, Myo9a, Myo9b, Myorg, N4bp1,
N4bp3, Naa20, Naa30, Naa38, Naa40, Naaa, Naalad2, Nab1, Naca, Nacc1, Nadsyn1, Naf1, Naga, Nagk, Nanp, Napg, Napsa, Nars2, Nat2, Nat8, Nat8f1, Nat8f6, Nbeal2, Ncald, Ncam1,
Ncaph2, Ncbp2, Ncbp3, Nccrp1, Ncf2, Nck1, Nckipsd, Ncoa1, Ncoa2, Ncoa5, Ncoa7, Ndufa1, Ndufa3, Ndufab1, Ndufb2, Ndufs1, Necap1, Nectin1, Nectin2, Nectin3, Nedd1, Nedd8, Nek3, Nek4, Nek7,
Nelfb, Nenf, Neo1, Neu1, Nfatc2, Nfatc2ip, Nfatc4, Nfkb1, Nfkb2, Nfx1, Nherf2, Nhlrc3, Nhp2, Nhsl1, Nhsl2, Nhsl3, Nid2, Ninj1, Nipsnap1, Nisch, Nlk, Nlrp6, Nmd3, Nme7, Nmnat3,
Nmral1, Nmrk1, Noazfp, Noc2l, Nol9, Nono, Nop14, Nop2, Nop53, Nopchap1, Nos1ap, Nos3, Nosip, Nostrin, Notch2, Nox4, Npat, Npc1, Npepl1, Nphs1, Npm1, Npr1, Nptn, Npy1r, Nqo1,
Nqo2, Nr1h4, Nr2c2ap, Nr2f6, Nr3c2, Nr4a1, Nras, Nrp2, Nsd1, Nt5c3b, Nt5e, Ntpcr, Nuak2, Nubp1, Nubp2, Nubpl, Nucb1, Nudcd3, Nudt12, Nudt14, Nudt15, Nudt16l1, Nudt19, Nudt3, Nudt4,
Nudt7, Nudt8, Nup107, Nup133, Nup188, Nup210, Nup50, Nup88, Nup93, Oard1, Obp1a, Ocln, Odf2, Oga, Ophn1, Oplah, Optn, Orai3, Osbpl1a, Osbpl5, Osbpl6, Osbpl9, Ostc, Otud5, Otud6b,
Ovca2, Oxa1l, Oxld1, Oxnad1, P3h1, P3h2, Pabir2, Pacc1, Pacs2, Pafah2, Pag1, Pah, Paip1, Paip2, Pak4, Palm3, Pals1, Pan2, Pan3, Pank1, Papolg, Papss1, Papss2, Paqr7, Pard3,
Pard6b, Parg, Park7, Parp1, Parp12, Parp14, Parvb, Patj, Pawr, Pax8, Paxip1, Pbld1, Pbld2, Pbx2, Pbxip1, Pcbd1, Pcbd2, Pcbp3, Pcdh12, Pcgf6, Pcif1, Pck1, Pcnt, Pcnx3, Pctp,
Pdcd10, Pde12, Pde3a, Pde4c, Pde6d, Pde7b, Pdgfrb, Pdk2, Pdk3, Pdlim2, Pdp2, Pdpn, Pdxk, Pdzd11, Pdzd8, Pdzk1, Pdzk1ip1, Peak1, Pecr, Pef1, Pelp1, Pepf, Per1, Per2, Pex11a,
Pex11g, Pex16, Pex26, Pex3, Pfkm, Pfkp, Pfn2, Pgam2, Pgam5, Pgap1, Pgpep1, Phactr1, Phax, Phf12, Phf6, Phf8, Phka1, Phka2, Phrf1, Phyh, Phyhd1, Phyhipl, Pias4, Pid1, Piezo1,
Piezo2, Pigk, Pik3cb, Pik3r1, Pikfyve, Pin1, Pin4, Pinx1, Pip4k2b, Pip4k2c, Pip5k1c, Pipox, Pitpnm1, Pja1, Pkd2, Pklr, Pknox1, Pkp3, Pla2g4a, Pla2r1, Plaat3, Plac8, Plau, Plbd1, Plbd2,
Plcb1, Plce1, Plcg2, Plcl1, Plcl2, Plec, Plekha1, Plekha2, Plekhg3, Plekhh1, Plekhm2, Plgrkt, Pllp, Plod1, Plod2, Plp1, Plpp1, Plpp3, Plpp6, Pls1, Plscr2, Plvap, Plxnb1, Pm20d1, Pmaip1,
Pnisr, Pnkp, Pnn, Pnpla6, Pnpla8, Pnpo, Pofut1, Poglut2, Pogz, Pola1, Pold1, Poldip3, Polr2d, Polr2e, Polr2i, Polr3h, Pomp, Postn, Pou2f1, Ppan, Ppcdc, Ppcs, Pphln1, Ppig, Ppih,
Ppihl, Ppil1, Ppil3, Ppil4, Ppip5k1, Ppl, Ppm1h, Ppp1ca, Ppp1cc, Ppp1r10, Ppp1r11, Ppp1r13b, Ppp1r16a, Ppp1r18, Ppp1r1a, Ppp1r1b, Ppp1r9b, Ppp2r2d, Ppp3ca, Ppp4c, Ppp4r2, Ppp6c, Ppt2, Pptc7, Praf2,
Prcp, Prdm10, Prdm11, Prdx1, Prelid1, Prelid3b, Prickle2, Prkaa2, Prkar1b, Prkcb, Prkcd, Prkci, Prkcq, Prkcz, Prkd3, Prkn, Prmt3, Procr, Prodh, Prodh2, Prom1, Prom2, Prox1, Prpf3, Prpsap2,
Prr5, Prr5l, Prrc2b, Prune1, Prxl2b, Psat1, Psca, Psd3, Psen2, Psenen, Psmb9, Psmd9, Pspc1, Ptcd2, Ptch1, Ptdss1, Ptdss2, Pter, Ptgds, Ptges2, Ptgfrn, Ptgis, Ptgr1, Ptgs1, Pth1r,
Ptk2b, Ptk7, Ptp4a2, Ptpmt1, Ptpn12, Ptpn13, Ptpn14, Ptpn18, Ptpn6, Ptprd, Ptprf, Ptprg, Ptprj, Ptprk, Ptpro, Ptpru, Ptrhd1, Pum2, Pus1, Pvalb, Pwp1, Pxmp2, Pxmp4, Pycard, Pycr2,
Pygl, Pyroxd2, Pyurf, Qprt, Rab11fip3, Rab11fip4, Rab12, Rab13, Rab17, Rab18, Rab19, Rab1b, Rab20, Rab21, Rab22a, Rab23, Rab24, Rab25, Rab27b, Rab28, Rab29, Rab31, Rab32, Rab34, Rab3a,
Rab3il1, Rab3ip, Rab43, Rab4a, Rab5b, Rab5c, Rab6a, Rabac1, Rabep2, Rabgap1l, Rabggtb, Rad21, Rad54l2, Rae1, Rai1, Rai14, Ralgps2, Ran, Ranbp3l, Rap1b, Rap1gap, Rapgef3, Rarres2, Rasa2, Rasgrp2,
Rassf5, Rassf6, Raver1, Rb1, Rbbp7, Rbck1, Rbks, Rbl1, Rbl2, Rbm12, Rbm15b, Rbm17, Rbm20, Rbm26, Rbm27, Rbm28, Rbm34, Rbm45, Rbm47, Rbm5, Rbm7, Rbmx2, Rbp1, Rbpms, Rc3h1,
Rc3h2, Rcan1, Rcc2, Rcn1, Rcor1, Rcor3, Rdh11, Rdh13, Rdh16, Reep3, Reep6, Reg3b, Reg3g, Rem1, Ren1, Renbp, Resf1, Retsat, Rexo1, Rfc3, Rflnb, Rftn2, Rgcc, Rgl2, Rgl3,
Rgn, Rgs12, Rgs18, Rhbdf1, Rhcg, Rhob, Rhoc, Rhod, Rhof, Rhpn1, Rhpn2, Ric8b, Rilp, Rilpl1, Rin1, Rin2, Rint1, Ripk1, Ripor2, Rit1, Rmdn2, Rmnd1, Rnase4, Rnaseh2a, Rnaseh2c,
Rnf11, Rnf114, Rnf139, Rnf181, Rnf20, Rnf214, Rnf220, Rnf4, Rnf40, Rnf6, Rnf8, Rngtt, Rnpep, Ro60, Robo1, Rogdi, Ropn1l, Rpl15, Rpl22l1, Rpl26, Rpl27a, Rpl28, Rpl29, Rpl32, Rpl37,
Rpl39, Rpl41, Rpp30, Rprd1b, Rps16, Rps27l, Rps3, Rps5, Rps6ka2, Rps6ka4, Rps6ka6, Rraga, Rrbp1, Rrm2, Rrn3, Rrp1, Rrp15, Rrp8, Rrp9, Rspry1, Rsrp1, Rtkn, Rtn2, Rubcn, Rufy1,
Rundc1, Rxra, Rybp, S100a13, S100a14, S100a8, S100g, S1pr1, Saa4, Saal1, Sack1g, Sack1h, Safb, Sall1, Sall3, Samd14, Samd4, Samd4b, Samd9l, Sap130, Sap30, Sap30bp, Sart1, Sat2, Sav1,
Saxo6, Saysd1, Scaf8, Scamp2, Scap, Scarf2, Scel, Scfd2, Scg5, Scin, Sclt1, Scly, Scnn1b, Sco1, Sco2, Sdad1, Sdc4, Sdcbp, Sde2, Sdf2, Sdf2l1, Sdf4, Sdhd, Sdr39u1, Sdsl,
Sec11c, Sectm1b, Selenom, Selenos, Sema4a, Sema4b, Sema4d, Senp6, Senp7, Septin10, Septin5, Serhl, Serpinb1a, Serpinb8, Serpinf1, Sertad2, Sesn1, Setd1b, Setd3, Setd5, Setd6, Sf3b4, Sf3b5, Sfn, Sft2d1,
Sft2d1rt, Sft2d2, Sfxn2, Sfxn5, Sgk2, Sh2b1, Sh2b2, Sh2b3, Sh2d3c, Sh3bgrl2, Sh3bgrl3, Sh3bp1, Sh3bp2, Sh3bp5, Sh3gl1, Sh3pxd2b, Sh3rf1, Sh3tc2, Shank2, Shb, She, Shmt1, Shpk, Shprh, Shroom3,
Shroom4, Sidt2, Sigirr, Sike1, Sil1, Sin3b, Sipa1l2, Sipa1l3, Sirpa, Sirt1, Sirt3, Sirt4, Sirt5, Ski, Skp1, Slc10a2, Slc11a2, Slc12a1, Slc12a3, Slc12a9, Slc13a2, Slc13a3, Slc14a2, Slc15a2, Slc16a10,
Slc16a2, Slc16a4, Slc17a1, Slc17a5, Slc18a1, Slc19a1, Slc19a3, Slc1a1, Slc1a3, Slc1a4, Slc1a5, Slc22a1, Slc22a12, Slc22a13, Slc22a19, Slc22a2, Slc22a22, Slc22a3, Slc22a4, Slc22a5, Slc22a6, Slc22a7, Slc22a8, Slc23a1, Slc23a3,
Slc25a13, Slc25a15, Slc25a16, Slc25a17, Slc25a19, Slc25a21, Slc25a23, Slc25a25, Slc25a29, Slc25a30, Slc25a35, Slc25a45, Slc25a51, Slc26a1, Slc26a4, Slc26a6, Slc27a2, Slc28a1, Slc29a1, Slc29a3, Slc2a1, Slc2a13, Slc2a2, Slc2a4, Slc30a1,
Slc30a4, Slc30a6, Slc30a7, Slc30a9, Slc31a2, Slc33a1, Slc34a1, Slc34a3, Slc35a1, Slc35e1, Slc35f2, Slc35f6, Slc39a11, Slc39a3, Slc39a6, Slc3a1, Slc43a2, Slc43a3, Slc44a1, Slc44a2, Slc45a4, Slc47a1, Slc4a2, Slc4a4, Slc4a9,
Slc51a, Slc51b, Slc52a3, Slc5a1, Slc5a10, Slc5a11, Slc5a12, Slc5a2, Slc5a3, Slc5a6, Slc5a8, Slc5a9, Slc60a1, Slc60a2a, Slc66a2, Slc67a1, Slc6a13, Slc6a18, Slc6a19, Slc6a20b, Slc6a6, Slc7a13, Slc7a7, Slc7a8, Slc7a9,
Slc8a1, Slc9a3, Slc9a7, Slc9d1, Slco1a1, Slco1a6, Slco4c1, Slfn5, Slx4, Smad5, Smagp, Smap1, Smap2, Smarca2, Smarca5, Smarcc1, Smarcd2, Smarcd3, Smarce1, Smc2, Smc4, Smchd1, Smg6, Smg9, Smim1,
Smim13, Smim24, Smpd2, Smpd4, Sms, Smtn, Smyd5, Snap29, Snap47, Snapc4, Sncg, Snf8, Snrk, Snrpa1, Snx16, Snx17, Snx18, Snx24, Snx31, Snx7, Snx8, Sod3, Son, Sorbs3, Sord,
Sorl1, Sox5, Sox6, Sp1, Sp3, Spag1, Spart, Spast, Spata13, Spata2l, Spcs3, Spen, Spg11, Spg21, Spg7, Spice1, Spink1, Spint2, Spire1, Spp1, Spp2, Spred1, Sprr1a, Spryd4, Spta1,
Sptlc1, Sptlc2, Src, Srcin1, Srd5a2, Srd5a3, Srek1ip1, Srl, Srm, Srp9, Srpx2, Srr, Srsf1, Srsf2, Srsf6, Ssbp3, Ssh1, Ssh2, Ssh3, Ssx2ip, St14, St8sia1, Stag1, Stard10, Stard13,
Stard5, Stard8, Stat6, Stau1, Stbd1, Steap1, Stip1, Stk10, Stk11, Stk11ip, Stk16, Stk24, Stk25, Stk38l, Stk4, Ston2, Stx17, Stx3, Stx7, Stx8, Stxbp4, Stxbp5l, Sufu, Sugct, Sult1b1,
Sult1c2, Sult1d1, Sumf1, Sumo2, Sumo3, Supt16, Supt20, Supt7l, Susd2, Suz12, Swi5, Syde1, Sync, Syncrip, Syne1, Synm, Sypl2, Syt17, Sytl2, Sytl4, Tab1, Tacc1, Tacstd2, Taf10, Taf12,
Taf3, Taf5l, Taf6, Taf7, Tamalin, Tamm41, Tanc2, Tango2, Tango6, Taok1, Tapt1, Tasor, Tasor2, Tbc1d10a, Tbc1d13, Tbc1d14, Tbc1d23, Tbc1d24, Tbc1d2b, Tbc1d8b, Tbcel, Tbck, Tbpl1, Tbrg1, Tbx2,
Tbx3, Tcea3, Tcf20, Tcf3, Tcf4, Tcn2, Tdrd3, Tdrd7, Tecr, Tefm, Tek, Tesk2, Tet2, Tfam, Tfcp2, Tfdp2, Tfe3, Tfip11, Tgfbi, Tgfbr2, Tgfbrap1, Tgm1, Tgoln1, Thada, Thap4,
Thbd, Thbs1, Thbs4, Them4, Them6, Thnsl1, Thnsl2, Thoc1, Thoc2, Thpo, Thsd7a, Thtpa, Tifa, Timcc, Timeless, Timm10, Timm10b, Timm17a, Timm21, Timmdc1, Tjp3, Tkt, Tle3, Tlk1, Tlk2,
Tln2, Tm9sf2, Tm9sf3, Tm9sf4, Tmc8, Tmcc3, Tmed1, Tmed6, Tmem100, Tmem102, Tmem115, Tmem117, Tmem123, Tmem126a, Tmem134, Tmem147, Tmem167, Tmem168, Tmem174, Tmem176a, Tmem176b, Tmem19, Tmem223, Tmem245, Tmem252,
Tmem254, Tmem35a, Tmem35b, Tmem37, Tmem38b, Tmem40, Tmem41b, Tmem45b, Tmem63a, Tmem63b, Tmem64, Tmem65, Tmem82, Tmem87a, Tmem9b, Tmlhe, Tmod3, Tmsb4x, Tmt1b, Tmtc3, Tnc, Tnfaip8, Tnfrsf10b, Tnfrsf21, Tnk1,
Tnk2, Tnrc18, Tnrc6c, Toe1, Tom1l2, Tomm34, Top3b, Topors, Tor1a, Tor1aip1, Tor1aip2, Tox4, Tpcn1, Tpk1, Tprn, Tradd, Traf4, Trak1, Tram1, Trappc5, Trappc6a, Trappc6b, Treh, Triap1, Trim2,
Trim24, Trim25, Trim28, Triobp, Trip6, Trmo, Trmt1, Trmt10c, Trmt112, Trp53bp2, Trpm7, Trps1, Trpv4, Trpv5, Tsen15, Tsg101, Tshz2, Tsnax, Tspan14, Tspan4, Tspan8, Tspan9, Tspyl2, Tsr2, Tstd3,
Ttc21b, Ttc28, Ttc3, Ttc36, Ttc7, Ttl, Ttn, Ttyh3, Tuba1a, Tuba1b, Tubb1, Tubb2b, Tubgcp2, Tufm, Tuft1, Tut7, Twf2, Txlng, Txndc5, Txndc9, Txnrd3, Tyk2, Tyms, Tyw1, Tyw3,
Uaca, Uap1, Uap1l1, Uba2, Ube2e1, Ube2g2, Ube2h, Ube2i, Ube2l6, Ube2m, Ube2v2, Ube2z, Ubl3, Ubl7, Ublcp1, Ubn2, Ubox5, Ubqln4, Ubr3, Uck1, Ucp1, Ufl1, Ufsp2, Ugt1a2, Ugt1a6a,
Ugt1a7c, Ugt1a8, Ugt3a1, Ugt3a2, Uimc1, Ulk2, Umod, Unc119b, Unc5b, Unc93b1, Unk, Upb1, Upp1, Uqcc1, Uqcc2, Uqcc5, Uroc1, Ush1c, Usp25, Usp34, Usp44, Usp54, Usp6nl, Uvrag, Uvssa,
Vamp2, Vamp5, Vamp7, Vamp8, Vangl1, Vav2, Vcam1, Vcan, Vil1, Vill, Vipr1, Vkorc1, Vma12, Vnn1, Vps11, Vps13b, Vps16, Vps26c, Vps33b, Vps35l, Vps36, Vps37b, Vps39, Vps41, Vps4a,
Vps8, Vps9d1, Vrk2, Vsnl1, Vti1b, Wac, Wapl, Wars2, Washc1, Wasl, Wbp11, Wbp2, Wdr13, Wdr18, Wdr24, Wdr26, Wdr70, Wdr72, Wdr73, Wdr82, Wdr91, Wfs1, Whamm, Wipf1, Wipi2,
Wtap, Wwc1, Wwc2, Wwox, Wwtr1, Xirp1, Xpnpep2, Xpnpep3, Xpo6, Xrcc1, Xrcc5, Xrcc6, Xylb, Yars1, Yes1, Yif1a, Yipf4, Ykt6, Ythdc2, Ythdf2, Ywhab, Yy1, Zbtb1, Zbtb20, Zbtb35,
Zbtb7a, Zc3h11a, Zc3h11a-2, Zc3h12c, Zc3h14, Zc3h8, Zc3hav1, Zc3hc1, Zcchc17, Zcrb1, Zdhhc16, Zdhhc8, Zeb2, Zfand1, Zfhx3, Zfp148, Zfp185, Zfp207, Zfp280d, Zfp326, Zfp503, Zfp513, Zfp521, Zfp532, Zfp592,
Zfp639, Zfp652, Zfp687, Zfp704, Zfp800, Zfp827, Zfp91, Zfx, Zfyve16, Zfyve21, Zhx1, Zhx2, Zhx3, Zkscan17, Zmpste24, Zmym2, Zmym3, Zmym4, Znhit6, Zpr1, Zranb2, Zrsr2, Zrsr2-ps1, Zswim8, Zw10,
Zwint, Zyg11b, Zyx

Further genes annotated to more specific terms (2):
- Clcnka (chloride channel, voltage-sensitive Ka)
- Vegfc (vascular endothelial growth factor C)

Term: kidney
1: One of a pair of vertebrate organs situated in the body cavity near the spinal column that excrete waste products of metabolism, in humans are bean-shaped organs about 4 1/2 inches (11 1/2 centimeters) long lying behind the peritoneum in a mass of fatty tissue, and consist chiefly of nephrons by which urine is secreted, collected, and discharged into a main cavity whence it is conveyed by the ureter to the bladder. 2: Any of various excretory organs of invertebrate animals.
Identifier: BTO:0000671
Parent terms: is a excretory gland; is a viscus; part of urinary tract; part of urinary system
Child terms with annotated genes: nephron (1); renal cortex (1)
